# monoatomic anion channel activity

Organism: Homo sapiens
Source: Harmonizome dataset GO Molecular Function Annotations 2025
Set type: molecular function
Association: gene-molecular function associations from curated gene annotations
Measurement: association by literature curation

Genes (87):
ANO1, ANO10, ANO2, ANO3, ANO4, ANO5, ANO6, ANO7, ANO8, ANO9, APOL1, AQP6, BEST1, BEST2, BEST3, BEST4, BSND, CCT8L2, CFTR, CLCA1, CLCA2, CLCA4, CLCC1, CLCN3, CLCN4,
CLCNKA, CLCNKB, CLIC1, CLIC2, CLIC3, CLIC4, CLIC6, DCD, FXYD1, FXYD3, GABRA1, GABRA2, GABRA3, GABRA4, GABRA5, GABRA6, GABRB1, GABRB2, GABRB3, GABRD, GABRE, GABRG1, GABRG2, GABRG3, GABRP,
GABRQ, GABRR1, GABRR2, GABRR3, GLRA1, GLRA2, GLRA3, GLRB, GPHRA, LRRC8A, LRRC8B, LRRC8C, LRRC8D, LRRC8E, MCOLN1, MCOLN3, MFSD8, OCA2, P2RX5, PANX1, SHOC2, SLC17A3, SLC17A6, SLC17A7, SLC17A8,
SLC1A4, SLC26A11, SLC26A7, SLC26A8, SLC26A9, SLC5A8, TTYH1, TTYH2, TTYH3, VDAC1, VDAC2, VDAC3

Link: http://amigo.geneontology.org/amigo/term/GO:0005253
